Organism: Drosophila melanogaster
Source: FlyEnrichr library GO Molecular Function 2018
Set type: genes annotated to a Gene Ontology molecular function

Genes (9):
TBPH ci so Six4 cocoon opa pan Optix Mef2

Gene list: transcriptional activator activity, RNA polymerase II distal enhancer sequence-specific binding (GO:0001205)
